Organism: Mus musculus
Source: singleCellBase
Tissue: Blood

Markers, PMID 29588278 (3):
Procr, Hoxb5, Fgd5

Cell type: Primary Wharton, Blood
Papers: A single cell hematopoietic landscape resolves eight lineage trajectories and defects in Kit mutant Mouse
